hsa-miR-4683
Homo sapiens, Harmonizome dataset TargetScan Predicted Nonconserved microRNA Targets

Link: http://www.targetscan.org/cgi-bin/targetscan/vert_70/targetscan.cgi?mirg=hsa-miR-4683
Set type: microRNA
Association: target gene-microRNA associations predicted using nonconserved miRNA seed sequences
Measurement: association by computational motif search

Genes (322):
FASN, CCDC74B, PSMD1, LYSMD3, KLHL4, IL23A, STAR, STKLD1, SPARC, HLA-DOB, ZBTB6, POLD3, POT1, TNPO1, CCDC74A, TCF20, RSKR, SUFU, REPS2, KLKB1, PGAP1, RBMXL3, HLTF, ALG2, OSBP2,
CYP4F11, GLOD5, NEIL3, SNRNP25, ATP6V1G2, TBC1D25, ZFR2, KTI12, PPM1K, CASR, CDH12, VTCN1, SERF1A, CREG2, ACSBG1, CNP, RRP12, BMP8B, HAP1, SLC25A43, TBX15, SYNPO2L, GCAT, ARHGAP44, ZNF705D,
SERF1B, NR5A2, NHERF2, RND3, YEATS2, CCL22, ZNF541, KLHL31, RBM33, CRISPLD1, TMEM140, NETO1, C1orf116, ZNF705A, RASGRP3, LMNTD1, PSMD13, THSD7A, ZNF335, ZNF589, SCN5A, GGA3, GABPA, UNC5B, ABCC4,
STAU1, KRT76, FCRL5, CFAP410, ABCA6, ZNF488, GGCT, CHRM5, SLFN13, NOL10, LRRFIP2, LCE1C, GPR4, ADAMTS18, ARHGAP6, NR1D2, DNAJC15, C20orf96, SNX32, LRRC25, DYNAP, CYB5D1, EPB41L4B, BDKRB2, KLK8,
PELI3, NCOA6, CIPC, RAPGEF5, YIF1B, MUCL3, ZNF329, TARP, GPD1, TIMM50, TTC39C, CGGBP1, WT1, CNGA2, TSPAN13, SEC22C, FHOD3, FGF1, ACP5, ZSCAN22, HOXD9, SURF6, FKBP7, CDH23, SKAP2,
HPGD, RRN3, MAP4, STEAP2, LINC01600, CD34, ANK2, NCOA5, C2CD2L, TTC19, TMEM114, GLT8D2, TRIM46, SEPTIN11, PAQR4, PLEKHA2, TYW3, NLGN3, PHF8, ATG4B, SLC30A6, RPS6KA5, MAP3K8, MARCHF3, SRD5A3,
ANO6, BCL2L11, CLDN16, TRIM44, GAD1, HNRNPF, GPR176, PPP1R3D, PTPN7, ABHD5, MYCL, ADGRA2, CENPF, CHRM1, WDR45, INHBC, CCR2, COPS7B, KCNG3, LRRTM4, C1QTNF1, H2AZ2, SYPL2, BAAT, CERT1,
DYTN, FAM156B, ARHGAP40, FAM156A, ZNF697, TIMM8A, PITPNM2, UST, TTC31, SDHC, SERP1, TRPA1, NXN, CFLAR, LRIT3, PAFAH2, INHBB, PRPF38A, MVB12B, GPR156, ARF6, SLC15A2, ATP2B2, PPM1A, ZNF280B,
SMARCA2, SLC6A16, CEP170, CHRNA3, SLC25A23, CRADD, DUT, CDC42SE2, GPX2, JPH3, PROSER3, ZNF624, DPT, SLC52A3, CACYBP, KCNE3, CEP128, RGS21, TMA16, PA2G4, POTEM, TDRD6, LPL, SS18L1, TMEM187,
GNAO1, ZNF529, SMNDC1, TRIM26, C10orf67, MIR646HG, TXNIP, LY6K, PDE11A, GRM8, RAPGEF6, MORF4L1, MFAP5, CD47, PBK, XK, ANKRD13A, RND2, ABCE1, PABPC4, ADORA3, MYH15, KCNAB2, PTP4A2, AFP,
SLC29A1, VASH2, NCOA7, GRM1, RABL2A, LYRM4, TJP1, CHTF8, EIF2AK1, RASSF5, DNAJC5, ATG4A, DRC8, PPFIA2, SDC3, PGRMC2, LEP, ACTBL2, RABL2B, RAD21, CCN5, MAP1LC3B, RAB3IL1, IMP3, HSPA12A,
HS6ST3, RPS6KL1, SIPA1L3, TSPYL6, NRGN, TRPC1, SLC39A8, HS3ST4, TESC, DPH3, CTDSP1, MSRB3, PURB, IRF2BP2, RBSN, IER2, BIVM, IKZF1, SP8, SLC22A13, MANBAL, PI4K2A, GLDN, UNC45B, PSD2,
TMEM218, DENND2C, FKTN, NKIRAS2, PIKFYVE, HDAC2, PRSS37, IL33, LEPROTL1, GCFC2, C7, TSKU, UTP23, FOXK2, UBE2G2, FNTB, GYG2, AGXT2, TRIM65, ZDHHC22, SLC8A3, CHURC1-FNTB
